Pathway: trehalose degradation II (cytosolic)
Species: Saccharomyces cerevisiae
Database: YeastCyc, ConsensusPathDB

Genes (8):
- ATH1 (alpha,alpha-trehalase ATH1)
- HXK2 (hexokinase 2)
- NTH1 (alpha,alpha-trehalase NTH1)
- NGK1 (hexokinase)
- NTH2 (alpha,alpha-trehalase NTH2)
- EMI2 (putative glucokinase)
- GLK1 (glucokinase)
- HXK1 (hexokinase 1)
